chemotaxis to folate
Dictyostelium discoideum, Gene Ontology annotations

The directed movement of a motile cell or organism in response to the presence of folate.

Identifier: GO:0043326
Parent terms: is a chemotaxis; is a response to folic acid
Aspect: biological process
Evidence codes: IGI genetic interaction; IMP mutant phenotype

Genes annotated directly (26):
- abiA (component of SCAR regulatory complex): acts upstream of or within, IMP PMID:18261908
- ampA (adhesion modulation protein A): acts upstream of or within, IMP PMID:23126556
- DDB_G0272038 (vacuolar sorting protein 9 domain-containing protein): acts upstream of or within, IMP PMID:23391225
- DDB_G0281639 (GTP-binding protein): acts upstream of or within, IMP PMID:40300029
- DDB_G0281803 (SAP DNA-binding domain-containing protein): acts upstream of or within, IMP PMID:23616924
- DDB_G0282055 (C2 domain-containing protein): acts upstream of or within, IMP PMID:36524124
- DDB_G0292036 (hypothetical protein): acts upstream of or within, IMP PMID:23576747
- eppA (Erk2-dependent phosphoprotein): acts upstream of or within, IMP PMID:16835457
- erkB (ERK subfamily protein kinase): involved in, IMP PMID:9295311; IMP PMID:9427685
- gacG (RhoGAP domain-containing protein): acts upstream of or within, IMP PMID:30612939
- gpaD (G-protein subunit alpha 4): acts upstream of or within, IMP PMID:18028904
- gpaE (G-protein subunit alpha 5): acts upstream of or within, IMP PMID:20079430
- gpbA (G protein b): acts upstream of or within, IMP PMID:7790362
- grlL (G-protein-coupled receptor family 3 protein 11): involved in, IMP PMID:26906738
- gskA (GSK family protein kinase): acts upstream of or within, IMP PMID:20534815
- gtaC (GATA zinc finger domain-containing protein 3): acts upstream of or within, IMP PMID:35916164
- lrrA (leucine-rich repeat-containing protein): acts upstream of or within, IMP PMID:16051212
- nae1 (NEDD8-activating enzyme E1 regulatory subunit): acts upstream of or within, IMP PMID:33807046
- nhe1 (Na-H exchanger): acts upstream of or within, IMP PMID:40462516
- paxB (hypothetical protein): acts upstream of or within, IMP PMID:19213599
- phlp1 (phosducin-like protein): acts upstream of or within, IMP PMID:14517243
- psrA (protein phosphatase 2A regulatory subunit): involved in, IMP PMID:26424797
- rac1B (Rho GTPase): acts upstream of or within, IMP PMID:10962483
- rasC (Ras GTPase): acts upstream of or within, IMP PMID:15878331; IGI with rasG PMID:20833893
- rasG (Ras GTPase): acts upstream of or within, IMP PMID:20833893; IMP PMID:24742374
- tsuA (ULK family protein kinase): acts upstream of or within, IMP PMID:18708585
